# DACH2 (dachshund family transcription factor 2)

Organism: Homo sapiens
Source: ChEA3 tissue library, retina
Content: genes co-expressed with the factor in samples of this tissue

Co-expressed genes (300):
CD24, KLHL14, CBLN2, ZNF711, NUDT11, ONECUT2, NOVA2, GNG2, DCX, SEZ6L, MAGEE2, MTCYBP21, MSANTD3-TMEFF1, MTND6P21, TMSB15A, RP11-57G22.1, C14orf132, SLC7A3, DNMT3B, MLLT11, ZNF738, XPR1, TMEM121B, STMN2, ZIC3,
KIAA0408, CDH20, WASF1, WSB1, STMN1, KIF5C, CALM2, NHLH2, FGFBP3, CRABP1, RP11-182J1.14, CNR1, SEPTIN3, ISL1, ADAMTS18, CD200, DRP2, H2BW2, SCUBE3, TEKT1, NXF4, EBF3, PAK5, ELAVL3, PKIA,
TUBA1A, GPR173, ATAT1, ASXL3, CACNG4, NKAIN1, ELAVL2, ZC2HC1A, CTC-278L1.1, HMGCS1, SHISA7, VANGL2, GRIA2, REEP1, SLC18A2, NCAN, HMGN2P15, PEG3, BNIP3P9, GTF2IP4, RP11-420K14.2, ZNF528, PGM2L1, TMSB15B, YPEL1,
TMEM169, VASH2, DPY19L3, NSG1, FNBP1L, KLHL1, ARK2C, HNRNPA1, CHRNB3, FNDC5, MSL1, DCC, TOX, ZIK1, ELAVL4, CTD-3018O17.5, PAX6, STX7, POU2F2, INTS6L, POU6F2, ZCCHC12, NUP62CL, LRRC55, HNRNPA3,
IPMKP1, SMARCE1, ZMAT1, HNRNPDL, NASP, HMGCR, CTD-2542C24.3, HMGB3, KLF7, MEX3A, PTPRO, SOX3, ZNF521, RP11-420K14.3, ZNF154, ZCCHC18, MBTD1, RFPL4B, GOLGA6L9, TFAP2D, RIMS3, LUC7L3, ST8SIA2, POU4F2, IRX2,
SESTD1, MSTN, RP11-242D8.2, TCEAL7, RBFOX2, TMEM35A, SMIM18, PCDH19, LRRN3, FRRS1L, INA, TAC1, CENPVL1, RP11-141O19.1, MAPK8, GTF2IP1, ATL1, MTMR4, GAP43, S1PR3, FSTL4, SHISA6, MSI2, ARGLU1, FGF9,
CUX2, RRN3P1, NXF2B, PAK3, LUC7L, FYN, SERTM2, TMTC2, TEX14BP, TTLL9, GREB1L, WDR48, ZKSCAN2, LGR5, ZNF117, ABAT, FXYD6, NAGK, DYNC1I2, NALF2, SMIM17, RIMKLB, SOX2, IRS4, HEY1,
POU4F1, POGZ, CCNA1, INPP5F, ZNF662, DNAAF9, EBF1, DTX4, NCBP3, TMEM178A, ATOH7, SIX3, TEX26, SLC4A8, ULK2, RTN1, SEMA6A, RP5-981L23.2, RP13-346H10.2, GABPB1, ARMCX4, UBTD2, STX16-NPEPL1, TSTD2, ZC4H2,
H3-3A, UPF3A, DCLK1, KCNE5, PAFAH1B1, RP11-359E7.3, JAKMIP2, CELF5, AGPAT4, PIP4K2B, MARCKSL1, FOXN4, KIDINS220, GPRASP3, ZIC2, C2CD5, DMTF1, ZNF776, MAGEA8, ZSWIM5, RNF144A, CEP41, ADAM11, RBM41, AC006115.6,
PBX2, P2RX3, PNN, ZNF532, TRIM24, NWD2, CRMP1, BNIP3P15, MEAF6, FAM131B, NREP, RPAIN, RAB2B, RNF38, OLIG2, TP53BP1, ZNF22, HTATSF1, RBMX, ZC3H13, ZFTA, DCAF7, RAB11FIP1P1, TMTC4, GATM,
PTPRD, MYEF2, SUGP2, DPYSL3, NOVA1, MAGOH2P, NAALAD2, SPIN3, RP6-24A23.6, DACH1, USP43, DCAF12L1, ARHGAP21, ZNF84, MAP6, RAB31, ZNF551, RIBC2, TCP11X2, CECR2, NEXMIF, TRAPPC13P1, DLG3, ZNF664, TRIM45,
CCDC112, CLK1, RBM17, PAXBP1, CTPS2, ADCYAP1, C14orf39, ZNF300, RADX, TIA1, SLC6A2, PSD2, CTB-167G5.7, ZNF337, RNPC3, DPYSL5, PARP6, RP11-599J14.2, CARD8, ZNF512, TTC14, ZNF781, SBK1, ZNF266, BCL7A
